# neuron remodeling

Organism: Drosophila melanogaster
Source: Gene Ontology annotations
Aspect: biological process
Evidence codes: IDA direct assay; IEA electronic annotation; IGI genetic interaction; IMP mutant phenotype

The developmentally regulated remodeling of neuronal projections such as pruning to eliminate the extra dendrites and axons projections set up in early stages of nervous system development.

Genes annotated directly (46):
- Atg6 (Autophagy-related 6): involved in, IMP PMID:25458013
- Ca-alpha1D (Ca[2+]-channel protein alpha[[1]] subunit D): involved in, IMP PMID:23722427; IEA
- Ca-beta (Ca2+-channel-protein-beta-subunit): involved in, IMP PMID:23722427
- cac (cacophony): involved in, IMP PMID:23722427; IEA
- CalpA (Calpain-A): involved in, IGI with Ca-beta PMID:23722427; IMP PMID:23722427; IEA
- CalpB (Calpain-B): involved in, IGI with Ca-beta PMID:23722427; IMP PMID:23722427; IEA
- ced-6 (ced-6): involved in, IMP PMID:16772168
- chic (chickadee): involved in, IGI with Imp PMID:24656828; IMP PMID:24656828
- Dcp-1 (Death caspase-1): involved in, IMP PMID:20445064; IEA
- Drice (Death related ICE-like caspase): involved in, IMP PMID:20445064; IEA
- Dronc (Death regulator Nedd2-like caspase): involved in, IMP PMID:20445064; IGI with Ca-beta PMID:23722427; IMP PMID:23722427
- drpr (draper): involved in, IMP PMID:16772168; IMP PMID:16772170
- EcR (Ecdysone receptor): involved in, IMP PMID:11163268; IMP PMID:15084281; IMP PMID:16354717; IMP PMID:17958902; 1 more
- eff (effete): involved in, IDA PMID:16880123
- Fmr1 (Fragile X messenger ribonucleoprotein 1): involved in, IMP PMID:18321984
- ftz-f1 (ftz transcription factor 1): involved in, IMP PMID:21131955
- Hr51 (Hormone receptor 51): involved in, IMP PMID:20027309; IMP PMID:22921367
- Hrs (Hepatocyte growth factor regulated tyrosine kinase substrate): involved in, IGI with Stam PMID:25458013
- IKKepsilon (I-kappaB kinase epsilon): involved in, IMP PMID:19329489
- Imp (IGF-II mRNA-binding protein): involved in, IMP PMID:24656828
- kat-60L1 (katanin p60-like 1): involved in, IMP PMID:19329489
- kis (kismet): involved in, IMP PMID:20716578
- Mical (Molecule interacting with CasL): involved in, IGI with Sox14 PMID:19881505; IMP PMID:19881505; IMP PMID:24068890
- mop (myopic): involved in, IMP PMID:25676218
- Pc (Polycomb): involved in, IMP PMID:16495309
- Pi3K59F (Phosphatidylinositol 3-kinase 59F): involved in, IMP PMID:25458013
- plum (plum): involved in, IMP PMID:23664613
- Pvf2 (PDGF- and VEGF-related factor 2): acts upstream of positive effect, IMP PMID:31138657
- Pvf3 (PDGF- and VEGF-related factor 3): acts upstream of positive effect, IMP PMID:31138657
- Pvr (PDGF- and VEGF-receptor related): acts upstream of positive effect, IMP PMID:31138657
- SA1 (Stromalin 1): involved in, IMP PMID:18267091
- shep (alan shepard): involved in, IMP PMID:24931409
- shrb (shrub): involved in, IMP PMID:25458013; IMP PMID:25676218
- SkpA (SKP1-related A): involved in, IMP PMID:24068890
- SMC1 (Structural maintenance of chromosomes 1): involved in, IMP PMID:18267091
- Sox14 (Sox box protein 14): involved in, IGI with Mical PMID:19881505
- Stam (Signal transducing adaptor molecule): involved in, IGI with Hrs PMID:25458013
- TSG101 (Tumor susceptibility gene 101): involved in, IMP PMID:25676218
- Uba1 (Ubiquitin activating enzyme 1): involved in, IMP PMID:12818174
- usp (ultraspiracle): involved in, IMP PMID:11163268; IMP PMID:15084281; IMP PMID:20027309
- Usp8 (Ubiquitin specific protease 8): involved in, IMP PMID:25676218
- Uvrag (UV-resistance associated gene): involved in, IMP PMID:25458013
- Vps15 (Vacuolar protein sorting 15): involved in, IMP PMID:25458013
- Vps28 (Vacuolar protein sorting 28): involved in, IMP PMID:25676218
- Vps4 (Vacuolar protein sorting 4): involved in, IMP PMID:25676218
- vtd (verthandi): involved in, IMP PMID:18267092

Identifier: GO:0016322
Synonyms: neuron remodelling; neuronal remodeling
Parent terms: is a neuron maturation
